Compound: Fenpyroximate
Species: Homo sapiens
Database: DSigDB
Evidence: PubChem bioassay activity

Targets (2):
- NFE2L2 (NFE2 like bZIP transcription factor 2): Ratio Potency (uM) 0.00617787 uM; Potency 0.1536 uM
- AR (androgen receptor): Potency 0.0024 uM; Potency 0.123 uM
